GO term: cellular response to farnesol
Species: Candida albicans SC5314
Database: Gene Ontology annotations
Description: Any process that results in a change in state or activity of a cell (in terms of movement, secretion, enzyme production, gene expression, etc.) as a result of a farnesol stimulus.
Identifier: GO:0097308
Parent terms: is a cellular response to lipid; is a cellular response to alcohol; is a response to farnesol
Aspect: biological process
Evidence codes: IMP mutant phenotype

Genes annotated directly (5):
- CHK1 (Chk1p): acts upstream of or within, IMP PMID:15302838
- NIK1 (Nik1p): acts upstream of or within, IMP PMID:15302838
- RAS1 (Ras family GTPase): acts upstream of or within, IMP PMID:21908593
- SLN1 (Sln1p): acts upstream of or within, IMP PMID:15302838
- TUP1 (chromatin-silencing transcriptional regulator): acts upstream of or within, IMP PMID:18424510
